Organism: Canis lupus familiaris
Source: Gene Ontology annotations
Aspect: molecular function
Evidence codes: IEA electronic annotation

Genes annotated directly (1):
- GJA5 (gap junction protein alpha 5): enables, IEA

Further genes annotated to more specific terms (1):
GJC1

GO term: gap junction channel activity involved in cardiac conduction electrical coupling
A wide pore channel activity that enables a direct cytoplasmic connection from one cardiomyocyte to an adjacent cardiomyocyte. The gap junction passes electrical signals between the cells contributing to cardiac conduction.
Identifier: GO:0086075
Parent terms: is a gap junction channel activity involved in cell communication by electrical coupling
Child terms with annotated genes: gap junction channel activity involved in atrial cardiac muscle cell-AV node cell electrical coupling (1); gap junction channel activity involved in AV node cell-bundle of His cell electrical coupling (2); gap junction channel activity involved in bundle of His cell-Purkinje myocyte electrical coupling (1)
